DIFLUFENICAN
Homo sapiens, Probes & Drugs

Targets (5):
- CYP1A2 (cytochrome P450 family 1 subfamily A member 2): biochemical pActivity 6.1
- CYP2C19 (cytochrome P450 family 2 subfamily C member 19): biochemical pActivity 5.9
- KMT2A (lysine methyltransferase 2A): biochemical pActivity 4.47
- MEN1 (menin 1): biochemical pActivity 4.47
- NPSR1 (neuropeptide S receptor 1): biochemical pActivity 5.0
